# Mycn (mouse)

Organism: Mus musculus
Source: Enrichr library TRANSFAC and JASPAR PWMs
Set type: genes with a predicted binding motif of a transcription factor near the promoter
Resource: http://jaspar.genereg.net/html/DOWNLOAD/

Genes (20):
- 4930526I15Rik (RIKEN cDNA 4930526I15 gene)
- AI987944 (expressed sequence AI987944)
- Aldh1l1 (aldehyde dehydrogenase 1 family, member L1)
- Atp6v0a2 (ATPase, H+ transporting, lysosomal V0 subunit A2)
- Ccl28 (C-C motif chemokine ligand 28)
- LOC100302626
- Pdia2 (protein disulfide isomerase associated 2)
- Prss35 (serine protease 35)
- Rarres2 (retinoic acid receptor responder (tazarotene induced) 2)
- Rn4.5s (4.5S RNA)
- Snord116 (small nucleolar RNA, C/D box 116 cluster)
- Snord116l1 (small nucleolar RNA, C/D box 116-like 1)
- Snord116l2 (small nucleolar RNA, C/D box 116-like 2)
- Socs7 (suppressor of cytokine signaling 7)
- Speer2 (spermatogenesis associated glutamate (E)-rich protein 2)
- Mucl2 (mucin-like 2)
- Tead1 (TEA domain family member 1)
- Tmc8 (transmembrane channel-like gene family 8)
- Vamp7 (vesicle-associated membrane protein 7)
- Zfp830 (zinc finger protein 830)
